# lymph vessel development

Organism: Bos taurus
Source: Gene Ontology annotations
Aspect: biological process
Evidence codes: IEA electronic annotation

The process whose specific outcome is the progression of a lymph vessel over time, from its formation to the mature structure.

Genes annotated directly (2):
- NR2F2 (nuclear receptor subfamily 2 group F member 2): involved in, IEA
- SYK (spleen associated tyrosine kinase): involved in, IEA

Further genes annotated to more specific terms (10):
ACVRL1, BMPR2, CCBE1, FOXC2, LGALS8, PROX1, PROX2, PTPN14, SVEP1, TIE1

Identifier: GO:0001945
Parent terms: is a animal gross anatomical part developmental process; part of vasculature development
Child terms with annotated genes: lymph vessel morphogenesis (9); lymphatic endothelial cell differentiation (4)
